# RP5-864K19.4

Organism: Homo sapiens
Source: miEAA, NPInter mature

microRNAs (1):
- hsa-miR-106a-3p
